# Fluoxetine Metabolism Pathway

Organism: Rattus norvegicus
Source: SMPDB, Enrichment Map gene sets
Note: members projected from human orthologs

Genes (4):
- Cyp2c11 (cytochrome P450, subfamily 2, polypeptide 11)
- Cyp2d4 (cytochrome P450, family 2, subfamily d, polypeptide 4)
- Cyp3a73 (cytochrome P450, family 3, subfamily a, polypeptide 73)
- Slc6a4 (solute carrier family 6 member 4)

Identifier: SMP0000646
